microRNA set: ZW10
Species: Homo sapiens
Database: miEAA, miRTarBase mature

microRNAs (2):
hsa-miR-18a-3p, hsa-miR-222-3p
